Organism: Caenorhabditis elegans
Source: Alliance of Genome Resources disease annotations
Evidence codes: IEA electronic annotation

Associated genes (1):
- lsl-1 (C2H2-type domain-containing protein): implicated via orthology, IEA based on ZFP57 (Hsa)

Disease: transient neonatal diabetes mellitus 1
A transient neonatal diabetes mellitus that has material basis in overexpression of the paternal allele of the imprinted locus at chromosome 6q24, which contains only 2 expressed genes, PLAGL1 and HYMAI.
Identifier: DOID:0061173
Synonyms: 6q24-related diabetes mellitus; 6q24-related transient neonatal diabetes mellitus; 6q24-Tndm; TNDM1; TNDM type 1
Parent terms: is a transient neonatal diabetes mellitus
